Gene set: aldh3a1
Species: Homo sapiens
Database: Harmonizome dataset GeneRIF Biological Term Annotations
Description: aldehyde dehydrogenase 3 family, member A1. Aldehyde dehydrogenases oxidize various aldehydes to the corresponding acids. They are involved in the detoxification of alcohol-derived acetaldehyde and in the metabolism of corticosteroids, biogenic amines, neurotransmitters, and lipid peroxidation. The enzyme encoded by this gene forms a cytoplasmic homodimer that preferentially oxidizes aromatic and medium-chain (6 carbons or more) saturated and unsaturated aldehyde substrates. It is thought to promote resistance to UV and 4-hydroxy-2-nonenal-induced oxidative damage in the cornea. The gene is located within the Smith-Magenis syndrome region on chromosome 17. Multiple alternatively spliced variants, encoding the same protein, have been identified. [provided by RefSeq, Sep 2008] (NCBI Entrez Gene Database, 218)
Set type: biological term
Association: gene-biological term associations from literature-supported statements describing functions of genes
Measurement: association by literature curation

Genes (4):
ALDH3A1 PPARG CTNNB1 ALDH1A1
